POC5
Homo sapiens, Enrichr library BioPlex 2017

Set type: proteins that physically interact with the named protein or belong to its complex
Resource: http://bioplex.hms.harvard.edu/

Genes (11):
AARSD1, CALML3, CALML5, CETN1, CETN2, CETN3, CPA4, CTSH, FHIP2A, GM2A, HOOK2
